Cyp27b1 (cytochrome P450, family 27, subfamily b, polypeptide 1)
Mus musculus, TransmiR v3, ChIP-seq

Level 1: binding at a predicted promoter (186):
mmu-mir-6374, mmu-mir-3105, mmu-mir-7659, mmu-mir-6982, mmu-mir-7661, mmu-mir-802, mmu-mir-1936, mmu-mir-196b, mmu-mir-12197, mmu-mir-5113, mmu-mir-3065, mmu-mir-6361, mmu-mir-24-1, mmu-mir-7242, mmu-mir-7678, mmu-mir-7233, mmu-mir-874, mmu-mir-9768, mmu-mir-5627, mmu-mir-7044, mmu-mir-7660, mmu-mir-3075, mmu-mir-3473c, mmu-mir-7032, mmu-mir-5103,
mmu-mir-3968, mmu-mir-483, mmu-mir-12202, mmu-mir-7216, mmu-mir-1901, mmu-mir-6349, mmu-mir-12193, mmu-mir-1932, mmu-mir-497b, mmu-mir-6919, mmu-mir-188, mmu-mir-7646, mmu-mir-7241, mmu-mir-106b, mmu-mir-6369, mmu-mir-708, mmu-mir-18a, mmu-mir-12198, mmu-mir-5101, mmu-mir-5136, mmu-mir-6917, mmu-let-7a-2, mmu-mir-92a-1, mmu-mir-204, mmu-mir-187,
mmu-mir-1931, mmu-mir-3083, mmu-mir-7650, mmu-mir-8115, mmu-mir-8097, mmu-mir-27b, mmu-mir-1962, mmu-mir-1902, mmu-mir-7014, mmu-mir-1946b, mmu-mir-1191a, mmu-mir-6346, mmu-mir-12195, mmu-mir-1945, mmu-mir-3073b, mmu-mir-101c, mmu-mir-7084, mmu-mir-3083b, mmu-mir-6937, mmu-mir-684-2, mmu-mir-501, mmu-mir-681, mmu-mir-101a, mmu-mir-1907, mmu-mir-7666,
mmu-mir-532, mmu-mir-6927, mmu-mir-6921, mmu-mir-5118, mmu-mir-6935, mmu-mir-6347, mmu-mir-3067, mmu-mir-23b, mmu-mir-7077, mmu-mir-6403, mmu-mir-6399, mmu-mir-1938, mmu-mir-8099-1, mmu-mir-361, mmu-mir-196a-2, mmu-mir-17, mmu-mir-1941, mmu-mir-3100, mmu-mir-7088, mmu-mir-19b-1, mmu-mir-7020, mmu-mir-6407, mmu-mir-760, mmu-mir-12185, mmu-mir-7671,
mmu-mir-6390, mmu-mir-7078, mmu-mir-3076, mmu-mir-3089, mmu-mir-12180, mmu-mir-6405, mmu-mir-185, mmu-mir-128-1, mmu-mir-132, mmu-mir-93, mmu-mir-12187, mmu-mir-19a, mmu-mir-6995, mmu-mir-12192, mmu-mir-22, mmu-mir-8120, mmu-mir-6922, mmu-mir-1933, mmu-mir-7578, mmu-mir-196a-1, mmu-mir-8111, mmu-mir-7011, mmu-mir-1905, mmu-mir-7658, mmu-mir-362,
mmu-mir-8091, mmu-mir-1191b, mmu-mir-7240, mmu-mir-5135, mmu-mir-126b, mmu-mir-6950, mmu-mir-25, mmu-mir-203b, mmu-mir-7653, mmu-mir-5110, mmu-mir-7657, mmu-mir-5119, mmu-mir-12194, mmu-mir-7005, mmu-mir-5112, mmu-mir-1970c, mmu-mir-7025, mmu-mir-5623, mmu-mir-7681, mmu-mir-500, mmu-mir-5104b, mmu-mir-3074-2, mmu-mir-12191, mmu-mir-6926, mmu-mir-20a,
mmu-mir-6404, mmu-mir-6236, mmu-mir-12206, mmu-mir-212, mmu-mir-5615-1, mmu-mir-6387, mmu-mir-721, mmu-mir-125b-1, mmu-mir-338, mmu-mir-688, mmu-mir-6546, mmu-mir-7220, mmu-mir-3101, mmu-mir-3057, mmu-mir-12201, mmu-mir-1942, mmu-mir-1271, mmu-mir-326, mmu-mir-5621, mmu-mir-7012, mmu-mir-6978, mmu-mir-669n, mmu-mir-1195, mmu-mir-6977, mmu-mir-6394,
mmu-mir-7004, mmu-mir-138-2, mmu-mir-1893, mmu-mir-695, mmu-mir-12204, mmu-mir-1970b, mmu-mir-146b, mmu-mir-12196, mmu-mir-8105, mmu-mir-100, mmu-mir-466q

Level 2: binding at a promoter supported by high-throughput data (288):
mmu-let-7a-1, mmu-let-7d, mmu-let-7e, mmu-let-7f-1, mmu-mir-103-1, mmu-mir-107, mmu-mir-1192, mmu-mir-1199, mmu-mir-1249, mmu-mir-125a, mmu-mir-1291, mmu-mir-143, mmu-mir-145a, mmu-mir-148b, mmu-mir-15a, mmu-mir-16-1, mmu-mir-182, mmu-mir-183, mmu-mir-1839, mmu-mir-186, mmu-mir-1894, mmu-mir-1898, mmu-mir-191, mmu-mir-1927, mmu-mir-1929,
mmu-mir-1930, mmu-mir-1934, mmu-mir-194-1, mmu-mir-1949, mmu-mir-1956, mmu-mir-1958, mmu-mir-195a, mmu-mir-1960, mmu-mir-1964, mmu-mir-1967, mmu-mir-1968, mmu-mir-1981, mmu-mir-1982, mmu-mir-199a-1, mmu-mir-199a-2, mmu-mir-200a, mmu-mir-200b, mmu-mir-203, mmu-mir-207, mmu-mir-210, mmu-mir-2139, mmu-mir-214, mmu-mir-215, mmu-mir-219b, mmu-mir-21a,
mmu-mir-26a-2, mmu-mir-26b, mmu-mir-2861, mmu-mir-28a, mmu-mir-29a, mmu-mir-29b-1, mmu-mir-29b-2, mmu-mir-29c, mmu-mir-301a, mmu-mir-3060, mmu-mir-3061, mmu-mir-3064, mmu-mir-3068, mmu-mir-3069, mmu-mir-3077, mmu-mir-3082, mmu-mir-3084-1, mmu-mir-3084-2, mmu-mir-3087, mmu-mir-3091, mmu-mir-3094, mmu-mir-3095, mmu-mir-3097, mmu-mir-30a, mmu-mir-30c-1,
mmu-mir-30c-2, mmu-mir-30d, mmu-mir-30e, mmu-mir-3103, mmu-mir-3112, mmu-mir-320, mmu-mir-33, mmu-mir-331, mmu-mir-339, mmu-mir-340, mmu-mir-343, mmu-mir-345, mmu-mir-3473d, mmu-mir-3473e, mmu-mir-3473f, mmu-mir-3473g, mmu-mir-3535, mmu-mir-3569, mmu-mir-378a, mmu-mir-3960, mmu-mir-3967, mmu-mir-3971, mmu-mir-425, mmu-mir-429, mmu-mir-491,
mmu-mir-497a, mmu-mir-5100, mmu-mir-5104, mmu-mir-5106, mmu-mir-5114, mmu-mir-5121, mmu-mir-5122, mmu-mir-5123, mmu-mir-5124a, mmu-mir-5125, mmu-mir-5128, mmu-mir-5131, mmu-mir-5133, mmu-mir-5134, mmu-mir-546, mmu-mir-5615-2, mmu-mir-5618, mmu-mir-5619, mmu-mir-5622, mmu-mir-5624, mmu-mir-5625, mmu-mir-574, mmu-mir-6359, mmu-mir-6371, mmu-mir-6391,
mmu-mir-6398, mmu-mir-6400, mmu-mir-6418, mmu-mir-6516, mmu-mir-6539, mmu-mir-6541, mmu-mir-664, mmu-mir-671, mmu-mir-677, mmu-mir-6897, mmu-mir-6898, mmu-mir-6899, mmu-mir-6900, mmu-mir-6903, mmu-mir-6904, mmu-mir-6905, mmu-mir-6907, mmu-mir-6908, mmu-mir-6909, mmu-mir-6910, mmu-mir-6911, mmu-mir-6913, mmu-mir-6914, mmu-mir-6915, mmu-mir-6916,
mmu-mir-692-1, mmu-mir-6920, mmu-mir-6925, mmu-mir-6928, mmu-mir-6930, mmu-mir-6931, mmu-mir-6940, mmu-mir-6942, mmu-mir-6946, mmu-mir-6947, mmu-mir-6948, mmu-mir-6951, mmu-mir-6952, mmu-mir-6953, mmu-mir-6954, mmu-mir-6955, mmu-mir-6958, mmu-mir-6959, mmu-mir-6960, mmu-mir-6962, mmu-mir-6963, mmu-mir-6964, mmu-mir-6965, mmu-mir-6966, mmu-mir-6967-1,
mmu-mir-6967-2, mmu-mir-6968, mmu-mir-697, mmu-mir-6970, mmu-mir-6971, mmu-mir-6972, mmu-mir-6975, mmu-mir-6979, mmu-mir-6984, mmu-mir-6985, mmu-mir-6986, mmu-mir-6987, mmu-mir-6988, mmu-mir-6989, mmu-mir-6990, mmu-mir-6991, mmu-mir-6993, mmu-mir-6994, mmu-mir-6996, mmu-mir-6997, mmu-mir-6998, mmu-mir-6999, mmu-mir-7001, mmu-mir-7002, mmu-mir-7008,
mmu-mir-7009, mmu-mir-701, mmu-mir-7013, mmu-mir-7016, mmu-mir-7017, mmu-mir-7019, mmu-mir-702, mmu-mir-7021, mmu-mir-7022, mmu-mir-7024, mmu-mir-7026, mmu-mir-7027, mmu-mir-7028, mmu-mir-7029, mmu-mir-7031, mmu-mir-7036a, mmu-mir-7036b, mmu-mir-7037, mmu-mir-7038, mmu-mir-7039, mmu-mir-704, mmu-mir-7041, mmu-mir-7042, mmu-mir-7045, mmu-mir-705,
mmu-mir-7051, mmu-mir-7052, mmu-mir-7053, mmu-mir-7054, mmu-mir-7059, mmu-mir-706, mmu-mir-7060, mmu-mir-7061, mmu-mir-7063, mmu-mir-7065, mmu-mir-7067, mmu-mir-7068, mmu-mir-7069, mmu-mir-707, mmu-mir-7075, mmu-mir-7079, mmu-mir-7082, mmu-mir-7085, mmu-mir-7089, mmu-mir-709, mmu-mir-7090, mmu-mir-7092, mmu-mir-7115, mmu-mir-7116, mmu-mir-7118,
mmu-mir-719, mmu-mir-7212, mmu-mir-7214, mmu-mir-7219, mmu-mir-7225, mmu-mir-7227, mmu-mir-7237, mmu-mir-761, mmu-mir-7648, mmu-mir-7651, mmu-mir-7652, mmu-mir-7655, mmu-mir-7663, mmu-mir-7665, mmu-mir-7668, mmu-mir-7670, mmu-mir-7672, mmu-mir-7674, mmu-mir-7675, mmu-mir-7682, mmu-mir-7687, mmu-mir-7a-1, mmu-mir-8092, mmu-mir-8093, mmu-mir-8094,
mmu-mir-8098, mmu-mir-8101, mmu-mir-8102, mmu-mir-8103, mmu-mir-8104, mmu-mir-8106, mmu-mir-8107, mmu-mir-8114, mmu-mir-8118, mmu-mir-872, mmu-mir-92b, mmu-mir-96, mmu-mir-99b
